Organism: Homo sapiens
Source: Enrichr library Rummagene transcription factors
Set type: gene sets mined from supplementary tables of open-access papers
Resource: https://rummagene.com/

Genes (1443):
MYO3B, MAPKAPK2, ZWINT, CEACAM1, TAPBP, TFAP2C, SNX12, CSNK2A1, NEK11, MRPL57, TMUB2, KCNJ4, PPP3R1, FBXO25, CHCHD10, PCDHB13, UBE2Q1, EEIG1, XPO4, TNFSF14, BNIP1, PTP4A2, MUC20, FKTN, BSDC1,
PALM, FOXD4L3, LRBA, PCBD2, TSPAN12, HMCES, NPY1R, TACSTD2, UGT2B10, SLC7A5, UHMK1, GGA1, ZBTB48, RPL36A, MPLKIP, PILRB, RPGRIP1, IFI27, MCM8, LDHD, CDA, F11R, GRINA, SREBF2, VPREB3,
LIN7C, KIR3DL2, TYRP1, GRAMD2B, GNB4, OSBPL6, ATP6V0E2, TNS3, ZSCAN5DP, CRAT, ADCY9, NTPCR, ZNHIT6, FBXO28, ZCWPW1, NADSYN1, DGKA, RABAC1, OCIAD1, GET1, SERINC2, SEH1L, CCNB1IP1, ADGRA3, SSTR2,
SPACA9, RPS9, ARAP2, RPS5, BEX1, NME1, CFAP418, SLC5A6, MSH3, CYP1B1, SLC25A24, NDUFAF5, NOS1AP, NAP1L1, RPGR, FOXD4L5, BMP7, H3C2, WDR41, RLN1, APOBEC3B, BRI3BP, ZMYND11, NUDT2, FOXD4L1,
HSD17B7, TMTC4, CYP20A1, DHRS3, KIR2DS5, PARP12, PPP2R5A, ZSCAN26, ANKRD44, UBE3D, RBCK1, HOXC9, TXNIP, TINCR, ADAMTS19, DHFR, ZP3, TIMM9, FCRL2, IRX5, KLK12, CDKL5, DCTD, ANKRD6, RILPL2,
MTIF3, HOOK1, MOV10, LILRA3, CPS1, SPAST, MAMLD1, VAV3, KIR2DL5B, RUBCNL, LUC7L3, STOX1, SLC1A1, TMEM263, WWOX, PFKFB2, ABCF2, ANAPC13, HYAL1, PIGN, TRIB1, POLD4, CBL, EGLN3, PIGQ,
ATE1, PIR, PHC3, HMGB3, PLSCR1, APOLD1, NR4A3, TRIM33, SLC4A5, MTRF1L, GPS1, KLF2, TTC9C, RUSC1, KIR2DL4, TCP1, NPC2, DMPK, HSD17B6, FDFT1, H3C14, SLC16A10, BZW1, MGST3, SULT1A3,
TUBA4A, TFDP3, ATG2A, DPYSL4, PCDH19, EIF2AK4, ZNF25, PAPOLA, BEX2, PSG3, NECAB2, NME2P1, CYP26A1, PPP2R2A, INPP5J, PER2, DHX8, PDCD4, FAXC, KRT19, SLC5A8, LRRC20, SSBP1, CDT1, METTL27,
RAVER1, ACBD4, FXR1, DFFA, GCSH, ANKRA2, HSD17B14, EML1, CHRNB1, CAPN13, GABARAPL1, RAB40A, RHOC, TIMP1, RUNX2, IFI27L2, LAMA3, PACSIN3, MTURN, DRAM1, MTG1, DTX3L, RBM14-RBM4, LBP, PPP6R2,
ZNF786, PHOSPHO2, TNFAIP3, TCTN1, SPG7, EDRF1, ING3, EID2B, SGK1, RBPMS, XRCC2, EIF4E2, UBE2J2, BLZF1, ITGA5, SCGB3A2, JAZF1, GPER1, ATAT1, P4HTM, MIGA1, IFITM1, COQ7, TFDP1, ACTN4,
HSPA12A, SLX1B, JMJD1C, RIOK1, CCDC91, KCNK4, TAF9B, FAAP100, TPD52, CAPG, HNRNPAB, SLAIN1, TBC1D31, WFDC13, ARL6IP4, LILRB2, FAM20B, H3C15, MINDY1, FAIM, RPL27, DUSP2, FAM177A1, PRKY, OVOL2,
GTF2H1, PDLIM1, KIR2DS2, ICA1L, CCNE2, SERPINE2, COL4A5, PIK3R1, HDHD5, COMT, UTP14A, ALG13, CHMP2A, HCFC1R1, PSG4, IMPA1, MAP4K3, TRIM6, COMMD3-BMI1, FOSB, RNF146, TTF2, CDK19, ATAD2, PLPP6,
ATP6V0E1, TBC1D32, MINDY3, TNFRSF12A, RO60, CERS5, KLHDC9, CCN2, KIR2DL2, FKBP4, PIP4K2B, RAB40AL, YTHDC1, MAPK3, FRA10AC1, MPZL1, CEP104, HARS1, OPN3, NRCAM, KAT2B, SMIM29, MRPS15, IFIT1B, RBP7,
TSPAN15, FXYD4, TSC22D2, ADSL, TMEM156, FRMD4A, CEP19, EIF1B, LYPLA1, H3C13, CAP2, PARP1, RASEF, CHD5, NR4A2, CLN5, ZSCAN5A, ZSCAN5B, YIPF3, TMEM184B, IRF1, MSX2, SLBP, ZMIZ1, TAF1D,
CEP135, NHERF1, GCNT1, AIRE, CLDN7, SLC25A15, PHAX, OR10P1, LEO1, ILF3, SLC47A2, SMIM19, TLE4, EPS8, IRF7, RABL2B, ALDH3B1, TPCN2, PSG6, PGLS, MMP23B, SIGIRR, VPS41, IFT43, BCL2L13,
ELP2, WLS, SLC38A1, APOL1, HCAR1, ERBB3, EVI5, MAP1B, RAB11FIP5, NFIC, ATG4A, CACNG1, RPL37A, ASRGL1, RAB6B, MRTFA, EDARADD, GLCE, USP1, MICOS13, CFAP74, PKNOX1, ELOVL2, ATF5, DENR,
SLC25A52, GFPT2, APTX, SLC16A4, DIP2C, DLG4, TBC1D24, CSNK2A3, TNFAIP1, COQ3, R3HCC1, SRGAP2, TMSB4X, CFB, RETREG1, ATP6V1F, CTSB, ICA1, ATP11B, MACIR, NOTCH1, PSPC1, FXYD5, MADD, ARRDC4,
ERCC1, PLPP1, SULT1A2, MITD1, RASSF6, HMGCS2, NTN4, YRDC, PCK2, CSPP1, GGH, XTBD1, ADA, SNAPC4, TMEM11, HOXA9, PIK3IP1, RNF11, ALG6, TMEM74B, IFIT1, TMUB1, ACADS, GLA, ZFAND3,
SMARCD3, STK38, MRPL30, ANTXR1, KMT2C, MSH5, IRX4, G3BP1, EMC8, MAN2B2, LMTK3, WDR7, PLCD1, FZD3, FRS3, BTBD6, BTBD7, SULT1A1, PSG9, HNRNPCL2, IFT122, CD44, MCMDC2, TNFRSF19, ALDH1A3,
PDE4C, INTS7, LILRA1, NFKBIA, MYCN, PIGP, GPX3, UTP14C, ZNF722, TCEAL8, RFC3, SLC16A12, RNF145, PLEKHG6, KCNS3, MPHOSPH8, ZNG1A, RAB12, SLITRK4, GHR, PTBP1, ELMO1, ANKRD10, MAP3K6, DIRAS2,
RPS18, PAPSS2, ZNG1E, PLLP, ACYP1, TIMCC, MYH1, PALLD, CSRNP1, KDSR, SHROOM4, UBD, UPK1A, APOE, STAT2, ZBTB4, SLC36A4, TEX261, ITGA2B, SPRR1A, IK, NME1-NME2, IFNAR1, SLC39A8, YBEY,
C1RL, ASS1, SIPA1L2, BRD9, PCDHB8, ARHGAP24, CHRNA5, DPH5, STAG1, OLFM1, FAM111A, STAT4, LYSMD2, KLF13, SGF29, POFUT2, FBLN1, NFKB1, TM9SF4, MVP, RTN2, NUDT16, PREX1, CEBPD, OSTC,
IL6, MGST1, SHCBP1, TRIM8, CDC16, RHOBTB1, NEDD1, EXOC6, SLC25A16, SLITRK6, NVL, SLC6A14, SLC35E1, DNAJB6, CIRBP, CA9, IGF2BP2, MPV17L, SOST, IFIH1, FAM3C, GNG5B, CDH26, COMMD8, IFITM3,
TRIM21, BOLA2, CASP7, TTLL4, GABARAPL3, SNX7, CNOT6L, CHD6, SMIM11, RHOBTB3, PROSER2, HMG20B, SRRT, RRAS, CCDC124, CNPY3, ZNF679, CDC14A, NOL11, ANKMY1, CORO2A, SP110, KIR2DL5A, IGSF1, XPNPEP3,
MRPL35, PRKD1, PIP4K2C, CDC42EP5, NCOA5, DNAJC28, NR2F2, HIRIP3, IARS2, YAP1, SCARA3, YWHAZ, LRRC1, CNGB1, IRF9, PDE7A, PTGR3, HSD17B8, ANXA1, PLEK2, TMEM60, PRRG4, ERRFI1, SELENOI, PSMD8,
TMEM254, ZMYND8, TNRC18, TM7SF3, OPA3, ECE2, ARRB1, MBD3, ACACB, B4GALT5, RAD51, GSTCD, ZNF394, PNMA2, RRP15, VASH2, LAMP3, BAX, SPG11, EMP1, HNRNPCL1, PURB, SEC14L5, KIR2DL3, PPARGC1B,
GPR37L1, TOP3A, GJC1, CRLF1, CTAG1A, LILRA2, RCC1L, RLIM, EPN1, FKBP14, TRIM52, SSBP4, PNCK, SYNGR3, RAB3IL1, SSPN, KIF15, LPCAT1, LEMD3, NDST4, MYO16, LEF1, TRIM36, ZNF670, SNX22,
MDK, GALNT17, ZMAT3, TIGAR, COBL, EPHX4, GLDN, SULT1A4, AMPH, TICAM1, FAM219A, UBE2Z, PPP2R3A, GJA1, CSF2RA, NTMT1, E2F8, TYW3, TGFB2, MED23, OLFM4, TSHZ1, LAP3, LEP, PSMD12,
CDAN1, CCBE1, KIR3DS1, ZNF516, AREL1, PWWP2B, TFPI2, B3GNT6, PERM1, SLC25A51, ZNF653, ELOVL4, N4BP2, SCARB2, B2M, CNTNAP2, ZNF486, LRTOMT, ZMYM6, RASD2, STX19, TENT5A, HSP90AA1, ABCD3, RIDA,
CDCA7, SH3BGRL, ALDH16A1, NKX3-2, KIR2DS4, RPL13, AXIN2, SLC25A1, MAT2A, CCL26, ACKR3, JADE1, APOBEC3D, MAFA, ADCY1, APOBEC3H, KLHL12, CHD3, DPM2, ANGEL2, MTARC1, BNIP3L, LANCL2, TRMT2B, GCLM,
DTWD2, INHBB, CYB5A, CRELD1, AKR1A1, TIFA, CASP9, LAMTOR3, BMI1, GRM3, RPL7L1, SLPI, RPS28, STAR, MACROD1, HSP90AA4P, ANKRD35, TMEM139, GAB4, FN3KRP, DDX52, SERPINA1, NFKB2, TSC22D1, HERC6,
SNU13, PPP1R35, PLA2G4B, KIZ, PPP1R8, PARP9, BBLN, NDUFS8, RMI1, SPDEF, METRN, MAOA, EYA3, SPOP, BTG3, NHLRC3, FOXD1, DLL1, KNSTRN, TXNDC16, CTHRC1, SEC61A1, SAT2, PIGF, RPL9,
PDE1A, CXCR4, SIDT2, MBTD1, HELZ2, STRA6, CDH18, AFF3, HS3ST3A1, EIF2AK2, DGCR2, CATSPER2, TCEA2, MRPL43, PTGER4, LAMC2, ATP13A1, IL17RD, GDAP1, NEK3, RASL10A, PUS1, AMMECR1, TIMP2, SCIN,
FCRL1, ANKRD29, FBXO2, ITGB5, AGL, AMDHD2, CRCP, GMCL2, UBE2E1, FUT1, HACD4, CTPS2, IL18, BRCC3, PRMT2, CASP6, MRPS16, DHDDS, STX2, KIR3DL1, MYO5B, NCBP2L, SLC22A5, LLGL2, HS1BP3,
HAUS2, FOXD4L6, ZBTB2, KCNJ8, RPL35A, ABCC8, SP100, PARP14, PLPP2, PRKD2, UHRF1, ZHX2, MUC5AC, MLPH, CYP2J2, ROCK2, NEURL3, LY6H, TMEM17, NXNL2, APP, NSUN7, PATJ, PLXDC2, PCDHB10,
PPM1K, FAR2, LAMTOR1, RENBP, HNRNPK, SRP19, HILPDA, USP9X, CMKLR2, UGT2B11, RPS19, ZNF652, SAYSD1, ARSB, RXFP1, VASH1, RBM33, TCHH, ZNF277, COL18A1, GNG5, RBMS2, PTGFRN, BLOC1S6, GNAQ,
NT5DC2, GINS4, KCNN4, TRIM62, FRAT2, DAD1, KLK5, TMEM267, OTUD6B, IMPA2, APOBEC3F, ATP5MK, ASCL2, ABCF2-H2BK1, ADAMTS9, GRIK1, PSG8, ATP5MC1, TSPAN5, LMNB2, GMCL1, HPGD, S100A10, GLMN, FAH,
TOPBP1, OPTN, TWF1, MPST, PLA2G2D, ARID5B, TMCC1, ZNG1F, CEACAM6, KIR2DL1, STXBP3, CSAD, TEDC1, CCDC68, AKR1B10, KIF11, RAB40B, TDRD1, KIR2DS1, RPL19, ELAPOR2, ZNF267, KCTD5, PLIN2, CA11,
DDX20, BATF, CBY1, TRAF3, ACLY, UGT2B15, LILRA4, LYSMD1, ZCCHC24, NCK2, SHISA5, TAF6L, RPL37AP8, SCRN2, PKIA, B4GALT4, PNPT1, TRPS1, PITPNM1, RFWD3, COQ10A, PARS2, REEP5, IL17RB, ZBTB14,
NSMAF, GLCCI1, IGFBP3, ARL2, AHR, DHX9, UGT2B17, KCMF1, PTGR2, RAD17, PACS1, FAS, DCST2, FMC1-LUC7L2, PLIN5, PRPSAP2, MEPCE, VPS16, ACSM3, NUDT16L1, INAVA, MBNL3, PRXL2A, SEMA4A, SLC38A12,
CEACAM7, STAT1, PAQR7, TPMT, ABTB3, RBBP9, NDUFS7, SNAPC1, FMC1, HNRNPCL4, TMPRSS7, ACSS2, DBP, ZNRD2, KHDC1, RBM24, DNAJC4, B3GNT7, ABLIM1, RFC1, KIF21A, KIR2DP1, HSPA2, FAM163A, MSMO1,
ZSCAN5C, BTG2, TMEM45A, SLC38A10, COMTD1, IL10, SCUBE2, TTN, UGT2B7, ALDOC, RIT1, PIP4P1, ASCL1, AKR1B15, CCDC85A, SLC44A4, METTL18, TNFAIP2, KRTCAP3, DHPS, INTS6, HCFC2, IRAK2, SMARCA1, NABP1,
GPR87, NR1D2, RAB5C, NECTIN2, SLC25A22, TMEM140, SALL4, TMEM181, NRP1, BIVM, NCBP3, ALDH3A2, ATP5F1D, RBM14, RET, YY1, B3GALNT1, HYPK, LARP6, PSG1, NCALD, PRKX, BRPF3, CFAP300, DDX28,
LILRB1, TRA2A, GAB2, SRSF6, WFDC10A, MAPK8IP1, TSPAN1, ANKRD22, SEMA6A, KIF23, TBCC, RETREG2, AP4B1, NEBL, C8orf44-SGK3, ILRUN, DACH1, LIME1, POLR1H, PPP1R13B, ZNF558, PSMA3, EHD2, SMAD6, IL4R,
NFYB, THNSL1, MZF1, SLTM, BPIFB1, NECTIN3, ADGRG6, USP49, RAB11FIP3, PTPN11, SLC35A5, PCDHGA7, RPL12, HSH2D, FOXD4L4, TMEM42, AADAT, PBX2, FABP6, DUSP19, GBE1, DNAJB14, OAS3, SH3GL2, IRAK1BP1,
FTH1, PLXND1, ASPHD1, SLF2, SGCG, RLN2, ARPP19, GAMT, BTBD1, DCLRE1C, TSPO, ZNF451, DMC1, VASN, MPV17, SLC47A1, CLIC4, CRABP1, WDR74, HSBP1, CYP27B1, ZNF735, ZNF506, ACTB, FAM234B,
PDLIM7, LLGL1, CREG1, DAPP1, DDB2, SELL, SUGP1, RNF213, KRT80, LRRC45, INIP, RAB43, CLCC1, SOD2, MGLL, BRMS1, OCRL, OR56B1, NETO2, SRC, ERP29, EN1, MRPL21, SYTL2, POFUT1,
SELENOS, SPINT1, ZNF687, UBE2B, RPL36, YEATS2, SYTL4, PARP10, VAMP1, FAM170B, PSMD13, NANS, CHST10, KLK6, ACOT9, DPP7, FBXL3, IP6K1, PFDN6, ZNFX1, DUS3L, DHFR2, GPD1L, PZP, PDCL3,
RAB18, PCMTD2, NBN, ID4, MBNL2, BEX4, GALE, CUL4A, CADPS2, BRWD1, CNIH2, HFE, TAP1, SFXN5, PSG7, UGT2B28, MX2, PHF11, RFC2, RAE1, DHRS7, RMND1, PSME2, CSNK1D, JMJD7-PLA2G4B,
DBNDD2, TIPE3, DHRS2, NME2, LILRB5, RHBDL2, SF3B3, POLA1, AVL9, ADAR, GAS2L3, RPL34, FBXO9, PKD1L2, SLC3A2, SPTLC1, REEP6, TXNDC12, CCDC25, ZNF239, SESN3, MX1, ATP6V1B1, GALNT3, NCBP2,
ABHD5, TGM2, IFI27L1, GRIPAP1, PGM1, ABHD16A, TMEM147, TCEA3, RPL30, PATE2, PDCD7, ZDHHC13, BST2, GOLT1A, GRIN1, FAM89A, CSE1L, ADPRM, ZNF557, NIF3L1, AGR3, NNMT, NDUFAF2, LTB, RAB25,
METTL21A, ZNF841, ERH, ADRA1D, KIF5B, NAPA, PAQR8, SYBU, HNRNPUL2, ODR4, EVL, ACOT11, GPN2, AIF1L, SNX6, UGT2B4, TULP4, KCNN2, SMARCB1, ANKRD13D, EIF3A, ELOF1, ING1, TFAP2A, TNFSF15,
PTRH1, KIR3DP1, TTC23, WDR4, DNAJC9, ANAPC4, NOL10, RGS16, BIRC3, CTAG1B, RPL8, NUBPL, APOL2, DNMT1, RAB22A, GNB5, ZNG1B, WDR73, APOBEC3G, OR2T1, RBFOX2, ATP6V1G1, HMGN2, MTMR9, KHDC1L,
SLX1A, DDX51, KCNH6, LMOD3, TCEAL1, BHLHE41, PRPH, HES6, OAS1, SULF1, ORC6, SLC35E3, PANK1, SELENOV, NFE2L1, DUT, NEDD9, KIR3DL3, SLC25A20, ALG9, MLEC, UBE2J1, RAB8B, BOLA2B, KDM2B,
SLC43A2, MAP3K7, BDKRB1, RAMP3, WFDC10B, TRAF7, PTPRE, STOM, GPR143, KRT83, CYP1A1, PEX11B, NOL9, HNRNPC, AKR1D1, CREB1, LCP1, CDC42SE1, FSTL3, DIO2, STRIP2, EXO5, TXNL4B, GRB7, GADD45A,
DHX57, DNAJA4, HMGA1, STK40, ZNF836, MBD4, VPS36, RNF150, FGF12, PPA2, JAG1, GGA2, HMOX1, GLIPR2, LSM5, MACF1, IDNK, TOMT, DRAP1, PSME1, TNNT1, KIR2DS3, CAMLG, SAFB, ANKRD40,
FOXD4, PEPD, DDHD1, TELO2, MYL6B, PCDHB9, MYH14, IFITM2, TFPI, N4BP2L1, RABL2A, AKT1, STN1, PCYOX1, RPS11, GNE, WFS1, ISG15, SFXN2, ZNG1C, SYNE1, REEP1, ATP5IF1, ZNF689, PLD1,
SGK3, EZR, CPD, PGRMC1, H2AJ, PTGES2, CD68, LETMD1, ARL6IP6, TOB1, LILRA6, PUS7L, PHLDA2, MTSS1, SEMA3E, CEACAM5, PPP1R9A, CBLN3

Gene set: PMC3376834-emmm0004-0052-SD2.xlsx-NR2E3 Specific 1847-Unnamed 1 NR2E3
Study: PMC3376834
